# IRF9 (interferon regulatory factor 9)

Organism: Homo sapiens
Source: ChEA3 tissue library, heart
Content: genes co-expressed with the factor in samples of this tissue

Co-expressed genes (300):
TAPBP, IFI35, STING1, WDR45, CYTH1, RIPK3, PARP12, CARS2, SLC8B1, RELA, URGCP, SIRT2, APOL2, PARP9, LGALS3BP, TMEM109, MOB3C, HLA-E, BCL2L2, PIGT, SNAPIN, CD99L2, SHFL, TSPAN31, DUSP22,
USE1, TAPBPL, COPS7A, UBAP1, MAP3K14, INPP1, SLC25A28, NLRC5, GBP2, GRK5, ANKH, IDH3G, PKIG, GSDMD, TMCO4, TBC1D17, NUCB1, DHX58, IFIT3, STAT6, MARCHF2, TMBIM1, RXRB, TYK2, SSU72,
ACSS2, TMEM127, CD74, SLC12A4, CDC37, SH3GL1P3, CXCL12, CCDC9B, SERPINB6, MSRA, BABAM2, CCND3, FES, TNIP1, TERF2IP, CAPNS1, BTBD6, BTN3A2, TINF2, EIF2B5, THAP4, SUSD6, TRIM68, ERCC1, GNA11,
PLAAT4, PPP1R11, BCL7B, HLA-DMA, CUEDC1, RASL11A, DYNLRB1, SPRYD3, MAN2C1, HS1BP3, DAZAP2, BCS1L, HLA-DRA, PSME2, IVD, MYO1C, SYNPO, IRF1, GALNT18, LHFPL6, EZH1, HLA-DMB, PARP3, NDUFA11, MPV17,
HLA-DPA1, LCP2, RING1, HLA-A, PHLDB1, PLPP1, PRR14, DNASE1L1, YJU2B, GPKOW, NR1H2, GSN, GYPC, IFNGR1, INPP5K, CENPB, HAX1, TRIM3, USF1, YY1AP1, TXNDC11, NAXD, ACOX2, BBS5, SEMA3B,
IFITM3, PEF1, LCAT, ACOT8, SLC35A4, SNX1, TMEM175, IFIH1, NDRG1, USF2, FLCN, UBE2D4, P4HTM, MRPL24, RRAGA, BICD2, PLEKHA4, NINJ1, SLC43A3, MAF1, ARHGAP1, AIP, MEF2D, GORASP1, SBDS,
PARP10, TBC1D25, CLPTM1, SPG7, DCTN3, CHMP7, UBE2G2, MTMR9LP, CNNM4, TMEM205, BCL3, LAMTOR1, RALGDS, A4GALT, PSMC3, AQP1, NDUFB9, CCM2, FBXW4, BTN2A1, DPP7, DCN, CTSD, MXRA7, KLHL21,
METTL25B, VEGFB, SLC27A1, S100A4, TOMM40L, CMPK2, FAM219A, FBXW5, PCDHB7, PPARD, CTSL, LSM10, RSAD1, C6orf89, TMEM9B, AUP1, ADPRH, HLA-DPB1, THRA, ARHGAP17, ACTR1B, TRIM69, HSD3B7, AGPAT2, EXOC3,
TMEM187, TRAF1, ARAF, TCEAL1, SZRD1, NDUFB11, CHMP3, MRPL20, HMGCL, ANAPC2, ADI1, OAS3, PSMD13, LIMS2, ARMH3, PLEKHO2, CHKB, IQSEC1, SFXN3, FXYD1, MCRS1, TMX2, PREB, RGS3, TNS2,
CHCHD2, MAPKAP1, TESK1, RILPL1, POLR3GL, MRPL38, GYG1, KCTD2, PILRB, TRIM26, INTS11, PTP4A3, APOL1, BSG, NFE2L1, ECHDC2, BIN3, NDUFB10, ASCC2, FLOT1, CRY2, PPP2R5B, FAM50B, SLC12A7, DNAJC30,
CRYL1, RASSF1, RASSF4, BORCS7, ILRUN, TXNDC15, TM2D1, MAPK3, ITGB1BP1, ULK3, AKR1B1, GLYR1, ZNF394, MBTPS1, TMEM230, CIMAP1B, JMJD7, RNASE1, PHC2, NPLOC4, RTL8C, TOM1, FAM234A, GTF3A, CDIPT,
DTX3, TATDN2, SMTN, APOL3, STX8, MICU1, BABAM1, FBXO31, CYB5R3, SHROOM1, ZDHHC5, ZNHIT1, AGT, RABGGTA, NDUFS2, FCSK, TOLLIP, ME3, RHOB, PRKACA, ACAP3, NDUFC1, MAP1LC3A, RGL2, BTN3A3
